Hyaluronan
Homo sapiens, Harmonizome dataset HMDB Metabolites of Enzymes

Link: http://www.hmdb.ca/metabolites/HMDB10366
Set type: metabolite
Association: protein-metabolite associations by manual literature curation
Measurement: association by literature curation

Genes (14):
HABP2 HAS1 HAS2 HAS3 HMMR IMPG2 STAB2 UGT1A1 UGT1A4 UGT1A6 UGT1A9 UGT2B4 UGT2B7 USP17L9P
